Transcription factor: CGGBP1 (CGG triplet repeat binding protein 1)
Species: Homo sapiens
Database: TransmiR v3, ChIP-seq

Level 1: binding at a predicted promoter (5):
- hsa-mir-12136
- hsa-mir-1538
- hsa-mir-3143
- hsa-mir-5087
- hsa-mir-6077

Level 2: binding at a promoter supported by high-throughput data (1):
- hsa-mir-612
